Relations of Homo sapiens USP19 in curated interaction databases, through Pathway Commons

USP19 interacts with AARSD1 (IntAct) [PMID 25036637]; ACADSB (IntAct/BioGRID) [PMID 19615732]; AIP (IntAct/BioGRID) [PMID 25036637]; APEX1 (BioGRID) [PMID 28986522]; ARL8B (BioGRID) [PMID 35844135]; ATAD1 (IntAct/BioGRID) [PMID 19615732]; ATG7 (BioGRID) [PMID 33961781]; AURKC (IntAct/BioGRID) [PMID 26186194, 28514442, 33961781]; B4GALT2 (BioGRID) [PMID 33961781]; BECN1 (BioGRID) [PMID 32453962]; BEGAIN (HPRD) [PMID 16189514]; BIRC2 (BioGRID) [PMID 21849505]; BIRC3 (BioGRID) [PMID 21849505, 30948266]; BIRC5 (BioGRID) [PMID 35918893]; CACYBP (BioGRID) [PMID 26344197]; CAMK2G (IntAct/BioGRID) [PMID 19615732]; CANX (IntAct) [PMID 19465887]; CCDC117 (BioGRID) [PMID 33961781]; CCNF (BioGRID) [PMID 36114006]; CD2BP2 (BioGRID) [PMID 25036637]; CDC37 (IntAct/BioGRID) [PMID 25036637]; CDC37L1 (IntAct/BioGRID) [PMID 25036637]; CDC42 (HPRD) [PMID 15023524]; CDK1 (IntAct/BioGRID) [PMID 19615732]; CFTR (IntAct/BioGRID) [PMID 19465887, 36012204].
USP19 interacts with CKAP5 (BioGRID) [PMID 23500468]; CRYL1 (IntAct/BioGRID) [PMID 28514442, 33961781]; CSE1L (IntAct/BioGRID) [PMID 19615732]; CUL3 (BioGRID) [PMID 35563538]; CUL4A (BioGRID) [PMID 30945288]; CUL4B (BioGRID) [PMID 30945288]; CYP2W1 (BioGRID) [PMID 33961781]; DCTN3 (BioGRID) [PMID 33961781]; DDX60 (BioGRID) [PMID 33961781]; DERL1 (BioGRID) [PMID 24356957]; DET1 (BioGRID) [PMID 37689310]; DMWD (IntAct/BioGRID) [PMID 19615732]; DNAJC7 (IntAct/BioGRID) [PMID 28514442]; DNM1L (BioGRID) [PMID 33978709]; DOCK5 (IntAct/BioGRID) [PMID 28514442, 33961781]; DOCK7 (IntAct/BioGRID) [PMID 19615732]; ECEL1 (BioGRID) [PMID 23500468]; EWSR1 (BioGRID) [PMID 30700749]; FAF2 (BioGRID) [PMID 24356957]; FAM83F (BioGRID) [PMID 33961781]; FERD3L (IntAct/BioGRID) [PMID 28514442, 33961781]; FKBP4 (IntAct/BioGRID) [PMID 25036637]; FKBP6 (IntAct/BioGRID) [PMID 25036637, 26186194, 28514442, 33961781]; FKBP8 (IntAct/BioGRID) [PMID 19615732, 32877691]; FKBPL (IntAct/BioGRID) [PMID 25036637].
USP19 interacts with FLNA (BioGRID) [PMID 23500468]; FUNDC1 (BioGRID) [PMID 33978709]; G3BP1 (BioGRID) [PMID 35271311]; G3BP2 (BioGRID) [PMID 35271311]; GCN1 (IntAct/BioGRID) [PMID 19615732]; H3-4 (IntAct/BioGRID) [PMID 30021884]; HDAC1 (BioGRID) [PMID 27517492]; HDAC2 (BioGRID) [PMID 27517492]; HERC2 (IntAct/BioGRID) [PMID 19615732]; HERC5 (BioGRID) [PMID 34147029]; HIF1A (BioGRID) [PMID 22128162]; HMOX2 (IntAct/BioGRID) [PMID 19615732]; HNRNPAB (BioGRID) [PMID 23500468]; HSP90AA1 (IntAct/BioGRID) [PMID 19875381, 24356957, 26808260, 33094816, 35271311]; HSP90AB1 (BioGRID) [PMID 35271311]; HSPA1A (BioGRID) [PMID 32687490]; HSPA1B (BioGRID) [PMID 32687490]; HSPA4 (BioGRID) [PMID 24356957]; HSPA7 (BioGRID) [PMID 32687490]; HSPA8 (BioGRID) [PMID 34436957]; IARS1 (BioGRID) [PMID 19615732]; IRF3 (IntAct/BioGRID) [PMID 28514442, 33961781]; KPTN (BioGRID) [PMID 26186194]; LAMP2 (BioGRID) [PMID 34436957]; LAMTOR4 (BioGRID) [PMID 23500468].
USP19 interacts with LAT (BioGRID) [PMID 19615732]; LCK (HPRD) [PMID 12923183]; LMBR1L (BioGRID) [PMID 31073040]; LRPPRC (IntAct/BioGRID) [PMID 19615732]; MAP1LC3B (BioGRID) [PMID 32453962]; MAP3K7 (BioGRID) [PMID 31127032]; MAT2B (BioGRID) [PMID 35831314]; MAVS (BioGRID) [PMID 30410068]; ME1 (BioGRID) [PMID 34965422]; MGMT (BioGRID) [PMID 16226712]; MLF2 (BioGRID) [PMID 22863883]; MRPL42 (BioGRID) [PMID 33961781]; NEURL4 (IntAct/BioGRID) [PMID 19615732, 29426014]; NFE2L1 (BioGRID) [PMID 35613680]; NMNAT2 (BioGRID) [PMID 33961781]; NSUN5P1 (BioGRID) [PMID 33961781]; NTRK1 (BioGRID) [PMID 25921289]; NUDCD3 (IntAct) [PMID 25036637]; NUP160 (IntAct/BioGRID) [PMID 19615732]; NXNL2 (BioGRID) [PMID 33961781]; OTULINL (BioGRID) [PMID 31056421]; PAH (BioGRID) [PMID 35449354, 35987969]; PARK7 (IntAct/BioGRID) [PMID 19615732]; PDHA1 (IntAct/BioGRID) [PMID 19615732]; PIK3C3 (BioGRID) [PMID 32453962].
USP19 interacts with PLEKHA4 (BioGRID) [PMID 31091453]; PPP2R5B (BioGRID) [PMID 33961781]; PSMD2 (IntAct) [PMID 25036637]; PTCRA (IntAct) [PMID 19465887]; PTGES3L-AARSD1 (IntAct) [PMID 25036637]; PYGL (IntAct/BioGRID) [PMID 19615732]; RAC1 (HPRD) [PMID 15023524]; RAC2 (HPRD) [PMID 15023524]; RFXANK (BioGRID) [PMID 33961781]; RHOA (HPRD) [PMID 15023524]; RIGI (BioGRID) [PMID 32513696]; RNF2 (BioGRID) [PMID 23500468]; RORC (BioGRID) [PMID 34135062]; RPAP3 (IntAct/BioGRID) [PMID 25036637]; SAAL1 (IntAct/BioGRID) [PMID 19615732]; SEC61A1 (IntAct/BioGRID) [PMID 19615732]; SEC61A2 (IntAct/BioGRID) [PMID 19615732]; SEL1L (BioGRID) [PMID 24356957]; SF3B3 (BioGRID) [PMID 33961781]; SGTA (IntAct) [PMID 25036637]; SIAH1 (BioGRID) [PMID 22128162, 23500468, 27776223, 33961781]; SIAH2 (BioGRID) [PMID 22128162, 23500468]; SKP2 (IntAct/BioGRID) [PMID 28514442]; SLC1A5 (IntAct/BioGRID) [PMID 19615732]; SMAD4 (BioGRID) [PMID 31932471].
USP19 interacts with SNRNP200 (BioGRID) [PMID 23500468]; SOHLH1 (BioGRID) [PMID 33961781]; SPNS1 (IntAct) [PMID 19615732]; SQSTM1 (BioGRID) [PMID 32453962]; SRPRB (IntAct/BioGRID) [PMID 19615732]; STIP1 (BioGRID) [PMID 33239621]; STUB1 (BioGRID) [PMID 26808260]; SUCLG2 (IntAct/BioGRID) [PMID 19615732]; SYVN1 (BioGRID) [PMID 24356957, 27827840]; TBK1 (BioGRID) [PMID 34436957]; TGFBR1 (BioGRID) [PMID 36646950]; TGOLN2 (BioGRID) [PMID 35696571]; TICAM1 (BioGRID) [PMID 31511519]; TLN1 (BioGRID) [PMID 22939629]; TMEM33 (IntAct/BioGRID) [PMID 19615732]; TNPO3 (IntAct/BioGRID) [PMID 19615732]; TRA (BioGRID) [PMID 19465887]; TRAF6 (BioGRID) [PMID 31127032]; TRIM21 (IntAct/BioGRID) [PMID 19615732]; TRIM25 (BioGRID) [PMID 29117863]; TRIM67 (BioGRID) [PMID 36215168]; TTC9C (BioGRID) [PMID 33961781]; UBC (BioGRID) [PMID 24356957, 28190767, 29576527, 33141564, 35613680]; ULK1 (BioGRID) [PMID 32453962]; UNC45A (IntAct/BioGRID) [PMID 19615732].
USP19 interacts with USP4 (BioGRID) [PMID 22706160]; USP7 (IntAct/BioGRID) [PMID 19615732]; VDAC1 (BioGRID) [PMID 33978709]; XIAP (BioGRID) [PMID 21849505]; XRN2 (BioGRID) [PMID 22939629]; ZAP70 (HPRD) [PMID 12648457]; ZRANB1 (BioGRID) [PMID 35944360].